Set: positive regulation of protein serine/threonine kinase activity
Species: Homo sapiens
Database: Harmonizome dataset GO Biological Process Annotations
Description: Any process that increases the rate, frequency, or extent of protein serine/threonine kinase activity. (Gene Ontology, GO_0071902)
Link: http://amigo.geneontology.org/amigo/term/GO:0071902
Set type: biological process
Association: gene-biological process associations from curated gene annotations
Measurement: association by literature curation

Genes (267):
MAP3K4 AVPI1 LTF NOX4 PARP16 MAPK11 LPAR2 AKT1 ACSL1 PROX1 FCER1A IL1B ZEB2 CCL19 SPRY2 MAP2K1 GH1 STK4 NOD2 CARD10 IGF2 CSPG4 HTR2B MAP3K11 MAP3K7
MAP3K1 IQGAP3 MAPK8IP3 HRAS CSK MIF NEK1 EFNA1 FLT3 MAP3K6 CD74 DUSP19 HGF CEMIP MAP2K3 ALS2 CDK5R2 PLCE1 FGFR1 MOS GAB1 HSP90AB1 HSPA2 TNFSF11 CCND2
IRAK1 NOD1 FZD5 MAPKAPK3 BMP2 CDK1 MAP3K21 PAK3 RGCC VANGL2 MEF2C PDCD10 MAPKAPK2 TENM1 FGF18 KIT PSEN1 ADAM8 MUC20 DAB2 THBS1 TRAF2 CRIPTO RIPK2 GADD45G
ADIPOQ SYK GNG3 AXIN1 EDN1 PXN SHC1 TNFRSF10B TAB3 MAP4K2 SOD1 WNT7B TNF ERP29 CIB1 ILK UBB IL1RN ALK SLC27A1 TRAF6 KRAS BIRC7 AJUBA MADD
DAB2IP PLA2G1B FZD8 PDGFB ERBB2 TNFRSF10A MAPK3 DVL3 MAPK14 C5 ADRA2C GADD45B MAP3K3 MST1R ELANE MAP3K5 MAP3K14 RAPGEF2 TPD52L1 TNFRSF11A IQGAP1 EREG CAB39 CXCR4 EPHA4
SASH1 HTR2A RALB RASGRP1 STIL TLR6 PKN1 HACD3 SAA1 PKD2 CCND1 MAP3K9 TLR9 FZD10 UBA52 KITLG PSMD10 PIK3CG PIK3R5 CD40 TGFA PTPN11 UBC SPDYA S100A12
PROK2 SBK2 C5AR1 PIK3R6 GRM5 ADRA2A SRC GHR CCND3 PKD1 TGFB3 ATP2B4 NTRK3 ADAM17 MALT1 CAMK1 MDFIC SNCA MAP2K7 CARD14 TP73 DVL2 CHI3L1 MAPK1 MAP2K2
MAP4K1 TRAF4 FZD4 SPAG9 DAXX FGF10 TNFSF15 FRS2 MAP3K2 RPS27A PDE5A LPAR1 MAGI3 TAOK3 DIRAS2 GADD45A IKBKG FPR1 MAPK10 NTF3 LRRK2 PDE6H PAK1 PRKAA1 ADRA2B
INSR VEGFA ITGA1 FGF2 GHRL ADORA2B PSRC1 GRM1 MAP2K4 PDE6G MAP2K6 SIRT1 EZH2 COPS8 STK3 ZFP91 PDGFA STRADA CD24 LPAR3 DIRAS1 TLR4 GRM4 EDN3 PROK1
MAP3K20 TRAF7 S1PR2 MUL1 PIK3CB MAP4K5 MAP2K5 CD81 CCNY TAB2 P2RX7 IRAK2 MDFI EPGN PPP2CA NEK10 AGT EGF DRD4 TGFB1 MAP3K10 TLR3 SHC2 FLT1 RPTOR
TAB1 MAPRE3 FGF1 MAS1 PDGFRB CSF1R WNT5A PTK2B EGFR MET CDK5R1 MAPKAPK5 RIPK1 C1QTNF2 ERCC6 MAGED1 DBNL
